Organism: Mus musculus
Source: miEAA, NPInter mature

microRNAs (1):
- mmu-miR-1946a

microRNA set: Hsd17b7
